# positive regulation of relaxation of cardiac muscle

Organism: Mus musculus
Source: Gene Ontology annotations
Aspect: biological process
Evidence codes: IEA electronic annotation; ISO sequence orthology; ISS sequence or structural similarity

Any process that activates or increases the frequency, rate or extent of relaxation of cardiac muscle.

Genes annotated directly (2):
- Chga (chromogranin A): involved in, ISS; ISO
- Hrc (histidine rich calcium binding protein): involved in, IEA; ISO

Identifier: GO:1901899
Synonyms: up regulation of relaxation of cardiac muscle; up-regulation of relaxation of cardiac muscle; upregulation of relaxation of cardiac muscle
Parent terms: is a positive regulation of relaxation of muscle; is a regulation of relaxation of cardiac muscle
Regulates: positively regulates relaxation of cardiac muscle
